Organism: Homo sapiens
Source: miEAA, miRPathDB GO Biological process mature

microRNAs (8):
- hsa-miR-708-5p
- hsa-miR-4791
- hsa-miR-184
- hsa-miR-451a
- hsa-miR-4710
- hsa-miR-133a-3p
- hsa-miR-206
- hsa-miR-200c-3p

microRNA set: regulation of membrane potential
